# ZBTB7C (zinc finger and BTB domain containing 7C)

Organism: Homo sapiens
Source: ChEA3 tissue library, liver
Content: genes co-expressed with the factor in samples of this tissue

Co-expressed genes (300):
KRTAP6-2, KLK15, ISM1, SPRR2D, SOST, CACNA1I, DMP1, CDRT15P2, PCSK2, RP1-140J1.4, COL11A2, MEPE, LAMP5, OR7E154P, LORICRIN, BNIP3P41, RP11-627D16.2, SPRR2C, IBSP, PANX3, MUCL1, ARHGAP1, AC072052.7, KLK2, CELF3,
RP11-304F15.5, PTX4, INSC, ROBO3, CCNQP3, KLKP1, ALX4, OR7E157P, VSIG8, CTD-2367A17.1, RASL11B, RPS26P2, TMSB4XP8, RIIAD1, LEF1, LIPI, SPOCK3, RP11-124G5.2, CD8B2, PGM5, CYP4F34P, SP7, WFIKKN2, CIMIP2B, SMAD6,
TP53I11, AC016727.3, RP11-375A20.1, CTNNA2, CREB3L1, APCDD1, AC000041.10, CLEC4GP1, RIPPLY2, RP11-973N13.5, UBTFL8, LRRC3B, ALDH1A3, RP11-374M1.9, CYP4F35P, RHBDL2, CTD-2651B20.2, COX6B2, BRF2, TCF23, AC013403.13, GABRA1, ATG13, RP11-458I4.2, CADPS,
GRID2IP, CH17-164J11.1, RP11-788A1.1, BCAS1, CHSY1, RP11-330M2.3, GABRA4, SLC7A8, RP11-216M21.4, BRINP1, ASTN1, ELN, FGF20, SYT8, AC098831.4, CYTH3, RP11-887P2.3, RPL12P30, RAB28P1, KLK10, FIBCD1, ASCL5, OGN, ECEL1P1, OPN1LW,
LL0XNC01-16G2.1, LRRTM1, C1QTNF7, MUC1, DSPP, ADAM15, RP11-19N8.3, ANTXR1, ABCC8, LAMC3, HES2, WBP1LP7, PRND, DCHS2, MMP20, RP11-137L10.5, IQCK, TMPRSS4, ST3GAL4, SLC44A4, DEPP1, FIBIN, ATN1, GEM, RP11-413E1.2,
TXLNB, LIX1, CTD-3074O7.7, RP11-111F16.2, TSPAN1, TFF1, FRMD8, MST1R, BSNDP2, CNR1, COX5BP7, SYNGR2, OR7E136P, ERN2, WNT7A, CDRT15L2, KLK4, UNC5C, EHF, KCNQ4, NKX6-1, FGF22, RP11-216P6.2, ATP13A2, OBP2B,
IFITM5, LFNG, RP11-335L23.2, RASAL1, SPRR1B, TGFA, GAPDHP48, FUT2, CKMT2, ID3, CTB-102L5.4, LYZL2, DAZ4, ECEL1, AC016700.6, DNAL4, VIT, AC005363.9, KLK1, CANT1, CRCT1, FAM27E2, CTD-2132N18.3, PNOC, RP11-48B14.1,
B3GNT3, RP11-187C18.3, RP11-54D18.2, ATP2C2, TFF2, CCN3, SELENOW, ACTBP9, RUNDC1, SFN, GRM3, BMP8A, EFNA3, TMEM184B, RP11-157L3.10, ASPN, RP11-261B23.1, MISP, SLC60A1, RP11-1315F8.2, TSPAN15, PHGR1, CHMP4C, TGFB3, PLPP1,
RPL13AP20, GXYLT1P2, ZNF669, ASPRV1, PRSS56, MYH7B, AP1S3, TRAK1, LRRC4C, MLPH, POTEKP, TTLL10, CSMD2, CTD-2224J9.4, WIF1, PPP1R14D, IGHV3-29, CLTB, BIK, VILL, C2CD2, TAX1BP3, RXFP3, RP11-597M17.3, SHC1P2,
GAPDHP2, RNF223, KRT8P9, C19orf33, ANXA11, PLA2G2F, WNT9A, UNC5B, GLOD4, TNFRSF11A, RP11-507J18.1, RP11-12A20.4, PEDS1-UBE2V1, BLOC1S3, PCDHB15, SMIM22, TSPAN5, STMN4, KRT8, WFS1, ANKRD54, SLC52A3, ADGRF1, TSPAN8, BPNT1,
SRD5A3, RNF39, KAZALD1, PGLYRP3, CHRNA3, DUSP4, HMGN1P13, FAM90A20, RTBDN, A4GALT, TMEM132C, EFNA4, ZP3, PDE4C, AL360294.1, WNT7B, MED18, CCNO, GDE1, MGC2752, MANSC1, TSPO, DIRAS2, ZNF552, BMPR1B,
PTK6, HID1, SFR1, PDGFB, BCL2L15, KRT19, SLC9A2, TMBIM1, DEGS2, OR10H5, CLSTN1, CCDC178, KRT8P5, JAG2, PSMD10P2, RFTN2, MUCL3, ZNF8, RNPEP, ABR, FAM27B, PAX7, AGR2, CD8B, DPF2
